Chronic graft-versus-host disease
Homo sapiens, DisGeNET, all sources

UMLS: C0867389
Class: Disease or Syndrome

Score 0.1 to 0.3 (1):
- IL2 (interleukin 2)

Score below 0.1, mostly text-mined (240):
FOXP3, IL17A, CSF3, IFNG, IL10, CD19, CD34, PECAM1, TNF, HLA-A, HLA-C, TNFSF13B, C5AR1, SERPINH1, MS4A1, CCR5, IL1RN, IL6, SELL, IL22, KRT20, AP5M1, DBA2, MICA, ACACA,
BCL6, BCR, CD28, TNFRSF8, CCR6, CCR7, CR2, FOSL2, HLA-B, HLA-DPB1, HLA-E, ICAM1, IL2RA, IL4, IL7R, CXCL10, ISG20, KLRC2, NCAM1, PIK3CD, CCL5, STAT3, TBCE, TGFB1, TP53,
VEGFA, CD163, HPSE, KLRK1, ICOS, TLR9, NOD2, KLRC4-KLRK1, A2M, ABL1, ABO, PARP1, ADSL, AGT, AGTR1, AGTR2, ANK3, ANPEP, APOA4, ARR3, BCL2A1, BRCA2, BTK, C5, CASR,
CAV1, FLVCR2, CD1A, CD1D, CD22, CD27, CD86, CD38, CLU, CCR1, LTB4R, CRKL, MAPK14, CSF1, CSF2, CSF3R, VCAN, CTLA4, CXADR, DLAT, DPP4, ATN1, TYMP, ERN1, F2R,
FLT3, GEM, GLI1, GLI2, HGF, HLA-DQB1, HP, HSPA1A, HSPA1B, HSPA1L, IFIT1, IFIT3, IFNA1, IFNA13, IL1A, IL1B, IL1R1, IL5, IL7, IL9, IMPDH1, ITGAE, ITGAM, ITGAX, JAK1,
KIR2DS3, KIR3DL1, KLRC1, KLRD1, RPSA, LCN2, LGALS3, LGALS3BP, LPO, LTA, LTB, LTBR, LY9, MCAM, MCL1, CXCL9, MMP3, MSR1, NOTCH2, NPM1, NPR2, OPRM1, REG3A, PDE4A, PDGFRA,
SERPINA1, PI3, PIK3CA, PIK3CB, PIK3CG, PRRX1, PPBP, PRKAR1A, MAPK1, MAPK9, PROC, PSMD7, PTX3, RBP4, S100A8, SCT, CCL15, CCL22, SELE, SHBG, SLC2A3, SLC2A4, SMO, SPG7, SPN,
SPP1, TRIM21, SYK, TF, TFF3, TGFBR1, THBD, TLR2, TXN, KDM6A, XBP1, XBP1P1, CDR3, MADCAM1, TP63, VAMP8, BECN1, TNFSF10, ARHGEF2, IL32, ADIPOQ, ROCK2, BMS1, NR1I3, TRIM13,
RABEPK, LANCL1, IFI44, LILRB1, BTG3, EBNA1BP2, CEP43, NRM, SIRT1, ARHGAP45, PADI4, RIGI, B3GAT1, CD274, TLR7, TET2, IL26, NLN, IL21, PPP1R2C, FCRL4, ATG10, TSSK1B, HAVCR2, OPN4,
IL17F, FCRL3, IL23R, OR10A4, ARMH1, NDUFS7, MIR155, MIR17, MIR21, MIR214, MIR17HG, MIR326, CXADRP1, LINC02605, H3P28
